microRNA set: mastication (GO:0071626)
Species: Mus musculus
Database: miEAA, GO Annotations indirect mature

microRNAs (10):
mmu-miR-15b-5p, mmu-miR-497a-5p, mmu-miR-503-5p, mmu-miR-1907, mmu-miR-712-5p, mmu-miR-195a-5p, mmu-miR-15a-5p, mmu-miR-16-5p, mmu-miR-3059-5p, mmu-miR-322-5p
